L3MBTL3 (L3MBTL histone methyl-lysine binding protein 3)
Homo sapiens, ChEA3 tissue library, lung

Content: genes co-expressed with the factor in samples of this tissue

Co-expressed genes (300):
AC093724.2, CDYL2, RP11-206L10.8, PZP2P, PPP1R2P1, PPP1R2, RP11-322E11.6, RPS4XP16, RP11-1277A3.2, ZNF718, MRPS31P4, AC092835.2, RP11-182J1.14, ANTXRLP1, STRIP1, OR2C3, RP11-89K11.1, RP11-343C2.9, PLGLB2, SEC22B, ZNF512, AC090958.5, RP11-50E11.2, CASP8AP2, RPSAP41,
CH17-385C13.2, YTHDF3, TRGV1, SPECC1L-ADORA2A, RP13-33H18.1, SVIL2P, AL365273.1, RPL23AP1, ORC3, RAB28P5, NT5C1B, PTMAP4, SLC9A9, RP11-343C2.7, MYOT, RP11-495P10.10, CSPG4P5, AC009120.3, ZBTB32, CASP1P2, UBE2Q2, RASA3, OOSP1, RP11-335G20.7, AC245100.1,
AGAP13P, PLGLA, ADAM21, RP11-1280N14.3, ZCCHC18, PCBP2P1, PKD1L3, RASA4DP, CD99P1, SYNJ2BP-COX16, BMS1P4, CCL27, BEND3P3, RSU1P3, OBI1, RPL23AP34, ABHD16A, ALG10, ZNF267, WASHC2FP, RP11-848G14.2, PFN1P4, RP11-113C12.4, TSSK1B, H1-12P,
SUGT1P2, C3orf38, RP11-403I13.4, BMS1P7, AC130709.1, MGAT2, OR52V1P, RP11-402G3.3, RP11-23J9.7, RP11-166N6.3, GOLGA8M, FAM187B2P, ACSM5P1, TRIM26BP, HMGN2P35, RP11-605P22.1, RNF2, MRPL35P3, FAM238A, RP5-937E21.8, RBBP4P2, CTC-312O10.2, PDZK1P1, RP11-613H2.1, RP11-586K12.13,
AC005779.2, HCG27, RP11-231C14.6, BCRP1, CH17-478G19.2, RP11-346J10.2, GPAA1P1, XX-FW81066F1.2, AC023908.1, SLC16A6P1, ENPP7P5, GPR79P, RP11-402G3.5, CTD-2207L17.1, MYH7, PARGP1, SLC25A24P1, RP11-84A14.6, RNASE2, ABCB1, PRR13P1, RP13-210D15.4, RP11-508N22.9, AC007283.4, RP11-322N21.2,
AC055876.1, RP11-553K23.2, RP11-477J21.2, PYY2, DEFB109B, AC131097.4, CLDN34, RP11-301M17.1, COX7BP2, RP11-741G21.1, OR52H2P, RP11-834C11.7, OR6U2P, KRT18P60, RP4-614O4.11, LGALS9DP, RP11-403I13.9, NIPA2P1, RP11-131M6.1, SHOC2, FXYD6-FXYD2, HAND2, BP-2171C21.2, RP11-244H3.4, PGAM2,
HCG22, RP11-15B24.3, AC004381.8, RP11-266K4.1, IFITM4P, AC007272.3, RP11-672F9.1, CYP4A26P, AC018804.6, ROCK1, RPL13AP6, KIZ, PARG, KRTAP5-2, RP3-511B24.5, RP11-274B21.13, PTP4A1P6, RP11-403P17.5, RP11-481L19.3, GRIFIN, NCK2, RP13-228J13.10, OR56B4, AC007389.1, CTD-2285G11.1,
RP11-727A23.8, AC010642.2, DPYS, OR2A1, PFN1P6, RP11-644F5.15, OR5BT1P, RP1-37E16.12, RAP1GDS1, OR7E101P, OR5BK1P, ALX3, RP11-481L19.2, TAS2R12P, RP11-100G15.12, BPIFB9P, RP11-505K9.4, OR2A42, HSD3BP5, AC213203.1, FAM25BP, CTC-527H23.1, CDX1, FAM74A3, RP11-690I21.3,
RP11-1305N21.3, PAIP2, DPPA2P4, REG3G, AL450992.6, RP11-303G3.6, RP11-123K3.4, ANKRD18CP, RP13-210D15.9, CCDC196, EIF4ENIF1, AC073464.7, SPINK7, CTC-250P20.2, RP11-752G15.4, REP15, RP11-27I1.4, AC018735.1, BMS1P21, ETDB, ENPP7P7, RP11-645C24.4, OR8T1P, MBL3P, C3orf85,
MED28P8, ENPP7P4, SMIM10L2B, KLRA1P, OR10AB1P, HMGN2P28, OR6E1P, AC005822.1, TMEM256-PLSCR3, SIGLEC22P, LRRC37A15P, CDRT15, OR5E1P, RP11-360D2.1, GOLGA8O, RP11-15H20.8, PCBP2, OR5BA1P, UGT2B10, SLC71A3P, RP3-465N24.5, RP11-433C9.3, SMURF2P1, INHCAP, GS1-124K5.8,
TUBA3D, FAM25A, AC114737.3, RP13-644M16.4, UBE2Q2P16, HMBOX1, VENTXP6, RP5-1173I20.1, RP11-353N4.5, RPL23AP51, CHSY3, PABPC5, RP11-346M5.1, SH3BP1, IGHE, CTD-2574D22.6, RP1-172H20.4, RNF186, RP11-192N10.2, TDH, LY6L, RP11-74M13.5, TPBGL, RP11-497H16.7, RNASE3,
RP11-382B18.5, RP11-1281K21.2, AC073135.8, CICP6, PFN1P8, DFFBP1, PTCHD3P1, ACMSD, AQP2, C14orf180, SPATA20P1, PLGLB1, RP11-368M16.7, AC144568.4, ULK4P2, PDE4DIPP4, RP11-404P21.9, PGBD4P3, PPP1R2P4, RP11-295P9.13, SUGT1P3, RP11-157L3.6, AC108938.5, FAM91A3P, IDSP1
